Set: positive regulation of chromosome separation
Species: Homo sapiens
Database: Harmonizome dataset GO Biological Process Annotations 2025
Link: http://amigo.geneontology.org/amigo/term/GO:1905820
Set type: biological process
Association: gene-biological process associations from curated gene annotations
Measurement: association by literature curation

Genes (14):
- AURKB (aurora kinase B)
- BIRC5 (baculoviral IAP repeat containing 5)
- CDCA8 (cell division cycle associated 8)
- INCENP (inner centromere protein)
- NCAPD2 (non-SMC condensin I complex subunit D2)
- NCAPD3 (non-SMC condensin II complex subunit D3)
- NCAPG (non-SMC condensin I complex subunit G)
- NCAPG2 (non-SMC condensin II complex subunit G2)
- NCAPH (non-SMC condensin I complex subunit H)
- NCAPH2 (non-SMC condensin II complex subunit H2)
- NUMA1 (nuclear mitotic apparatus protein 1)
- PLSCR1 (phospholipid scramblase 1)
- RAB33B (RAB33B, member RAS oncogene family)
- SMC4 (structural maintenance of chromosomes 4)
